Set: cyclic nucleotide metabolic process
Species: Homo sapiens
Database: Harmonizome dataset GO Biological Process Annotations 2015
Description: The chemical reactions and pathways involving a cyclic nucleotide, a nucleotide in which the phosphate group is in diester linkage to two positions on the sugar residue. (Gene Ontology, GO_0009187)
Link: http://amigo.geneontology.org/amigo/term/GO:0009187
Set type: biological process

Genes (56):
- ADCY1 (adenylate cyclase 1)
- ADCY10 (adenylate cyclase 10)
- ADCY2 (adenylate cyclase 2)
- ADCY3 (adenylate cyclase 3)
- ADCY4 (adenylate cyclase 4)
- ADCY5 (adenylate cyclase 5)
- ADCY6 (adenylate cyclase 6)
- ADCY7 (adenylate cyclase 7)
- ADCY8 (adenylate cyclase 8)
- ADCY9 (adenylate cyclase 9)
- ADM (adrenomedullin)
- ADORA2A (adenosine A2a receptor)
- AMPD2 (adenosine monophosphate deaminase 2)
- AQP1 (aquaporin 1 (Colton blood group))
- ATP2B2 (ATPase plasma membrane Ca2+ transporting 2)
- CACNB4 (calcium voltage-gated channel auxiliary subunit beta 4)
- CALCRL (calcitonin receptor like receptor)
- CGAS (cyclic GMP-AMP synthase)
- CNP (2',3'-cyclic nucleotide 3' phosphodiesterase)
- GUCA2B (guanylate cyclase activator 2B)
- GUCY1A1 (guanylate cyclase 1 soluble subunit alpha 1)
- GUCY1A2 (guanylate cyclase 1 soluble subunit alpha 2)
- GUCY1B1 (guanylate cyclase 1 soluble subunit beta 1)
- GUCY2C (guanylate cyclase 2C)
- GUCY2D (guanylate cyclase 2D, retinal)
- GUCY2F (guanylate cyclase 2F, retinal)
- HTR2B (5-hydroxytryptamine receptor 2B)
- HTR2C (5-hydroxytryptamine receptor 2C)
- NPPA (natriuretic peptide A)
- NPPB (natriuretic peptide B)
- NPPC (natriuretic peptide C)
- NPR1 (natriuretic peptide receptor 1)
- NPR2 (natriuretic peptide receptor 2)
- NUDT4 (nudix hydrolase 4)
- PDE10A (phosphodiesterase 10A)
- PDE11A (phosphodiesterase 11A)
- PDE1A (phosphodiesterase 1A)
- PDE1B (phosphodiesterase 1B)
- PDE2A (phosphodiesterase 2A)
- PDE3A (phosphodiesterase 3A)
- PDE3B (phosphodiesterase 3B)
- PDE4A (phosphodiesterase 4A)
- PDE4B (phosphodiesterase 4B)
- PDE4C (phosphodiesterase 4C)
- PDE4D (phosphodiesterase 4D)
- PDE5A (phosphodiesterase 5A)
- PDE7A (phosphodiesterase 7A)
- PDE7B (phosphodiesterase 7B)
- PDE8A (phosphodiesterase 8A)
- PDE8B (phosphodiesterase 8B)
- PTH (parathyroid hormone)
- PTHLH (parathyroid hormone like hormone)
- RAMP2 (receptor activity modifying protein 2)
- RORA (RAR related orphan receptor A)
- TAAR1 (trace amine associated receptor 1)
- UCN2 (urocortin 2)
